# EPHA2 (EPH receptor A2)

Organism: Homo sapiens
Source: KEA3, BioGRID 2021 library
Content: binding partners from BioGRID

Interacting proteins (154):
AP2S1, SDC1, KDELR2, CIRSR, ZBTB14, PIK3R1, TSG101, KPNA3, ILKAP, HIF1A, CBL, AP2A1, MIB1, MSH2, ITGA3, CDC42, RASSF1, FGFR4, CAMK1G, TPTE2, RAB9A, EPHA2, ITGB3, MAP2K6, TMEM216,
ARRDC3, NDUFA13, SMARCAD1, AP2B1, TARDBP, VPS4B, DUSP14, GOLIM4, NTRK1, ELAVL1, ITGB1, ACP1, GATAD1, CIMAP3, RELA, CUL5, UBE4A, ARAF, CDK17, DUSP18, AKT1, BECN1, SSR3, TEAD2, PTPRR,
APP, MET, PTPN11, SLA, ABCB5, LAMP1, TGFBR1, GJB7, PTPN7, CCR1, NRAS, CDKN2A, STYX, DUSP29, CDK6, PDGFRA, RAF1, SOCS6, NTRK3, GRB2, FANCD2, EZR, ARNT, MICALL1, TES,
MAPK14, SOCS2, INPP1, MRPS35, EPS15, ITGAV, EGFR, BET1, HEXIM1, CCND2, TMEM185A, FZR1, GLIS2, SF3A3, CDK4, SIGLECL1, PTPRO, PSME2, AP2M1, NF2, SHC1, DUSP26, HSP90AA1, NUDT9, SCAMP3,
GRK2, MYC, HCK, CDKN2C, PTK2, ERBB2, LMBR1L, NF1, HGF, CDC25B, TP53, MAS1, HRAS, RAD18, CKM, TPTE, TAS2R7, GRM1, PPM1L, CLTC, TGOLN2, RPS6KA2, CBLC, AURKA, NFIC,
DUSP19, RBL1, SLC25A41, STK11, OPCML, TMEM17, TGFB1, MAP2K3, PTEN, LATS2, NOMO1, PKLR, MRAP2, NUPR1, MDM4, RD3, KRAS, EEF2, CDH1, CYP2S1, CD44, PEBP1, NCSTN, RNF144A, MAP2K5,
CDKN2B, ITGB5, LSM7, LRRIQ1
